Set: MP:0004599 abnormal vertebral arch morphology
Species: Mus musculus
Database: Enrichr library MGI Mammalian Phenotype 2017
Set type: genes associated with a phenotype

Genes (38):
Duoxa2, Tbx18, Twsg1, Tbx1, Lrp6, Tshz1, Tbx15, Vangl2, Sgpl1, Kmt2a, Bmper, Foxc2, Skida1, Dll3, Spopl, Nog, Col2a1, Rpl38, Bmi1, Fkbp8, Zic2, Hes7, Rps7, Tacc3, Rarb,
Nkx3-2, Slc25a30, Foxc1, Aff3, Mesp2, Itgb1bp1, Hoxb2, Zfp950, Fosl2, Fgf9, Chst11, Cdx1, Arid5b
